GO term: meiotic spindle organization
Species: Candida albicans SC5314
Database: Gene Ontology annotations
Description: A process that is carried out at the cellular level which results in the assembly, arrangement of constituent parts, or disassembly of the microtubule spindle during a meiotic cell cycle.
Identifier: GO:0000212
Synonyms: meiotic spindle organisation; spindle organization during meiosis
Parent terms: is a spindle organization; is a meiotic cell cycle process
Child terms with annotated genes: meiotic spindle assembly (1); meiotic spindle pole body organization (3)
Aspect: biological process
Evidence codes: IBA biological aspect of ancestor

Genes annotated directly (1):
- TUB4 (gamma-tubulin): involved in, IBA

Further genes annotated to more specific terms (4):
CAALFM_CR04020CA CMD1 KAR3 YPT31
